Transcription factor: POU5F2 (POU domain class 5, transcription factor 2)
Species: Homo sapiens
Database: ChEA3 tissue library, adipose
Content: genes co-expressed with the factor in samples of this tissue

Co-expressed genes (300):
AC010886.2 PRR14L RALGAPA1 ANKAR POC1B CC2D2A FBXO15 ASH1L ADAM32 CCDC169 TIGD1 TPH2 RP11-536C10.3 FCRL5 ERVW-1 CCDC144A LPP RP11-454F8.2 TTC28 RP11-9J18.1 RP11-386I23.1 CHP2 LHFPL5 KMT2C ZNF571
VPS13C RBM12B SERPINA10 RP11-15J10.8 ZZEF1 CHD9 ACSM2A UTRN PPARGC1B EPPIN CYB5R4 POTEC PTPRS RBM15 SHPRH ZNF471 XRCC2 ANKMY1 RP11-749H20.3 SPATA6L ALMS1 NF1 MPV17L KIAA0825 TRAPPC3L
RP11-124L9.2 TCAF2 NOPCHAP1 RP11-484L7.2 GLIPR1L2 AKAP9 NCOR1 SYNE2 CSMD3 IGFL4 DDX3P1 TEX35 TECRL SMG1P3 RP1-76C18.1 TAS2R30 CYP46A1 SMG1 CPLANE1 ASB4 TOGARAM2 RP11-646I6.3 AC008072.1 ADGB CCDC30
NFIA ZNF407 SYNE3 MYLK3 ZNF121 NOTCH2NLA RDH16 MYCBP2 KCNV1 IQCF3 DNAH1 INO80C SZT2 BAZ2B HERC1 CFAP69 CTD-2554C21.2 MAK ZNF91 MTRFR DDHD1 CFL1P1 CTCFL EFCAB5 GADL1
SHOC1 SLFN12L CCSER1 RLIMP1 VPS13D AP000769.1 MKRN5P L3MBTL4 CEP350 CLN5 SMAD2 AKR1B15 CDK12 TSPAN19 GLB1L3 CCDC57 CRYBB2P1 UGT1A1 RP11-453N18.1 ABCA6 SPATA31G1 HECTD4 C4BPB SCAF8 RP11-203I2.2
ZNF670-ZNF695 PGBD2 ZNF264 TTC34 INSYN2A HSPBAP1 VPS13B CCDC122 AGO3 SCART1 BLTP1 ZNF829 ZNF814 HELZ RBM28 KIF1B DIP2C-AS1 TMEM14EP NFIB CCDC144BP ARID1B TAS2R18P ZNF429 LYST POLR2J3
ANKRD36B EYS ZNF85 POTEI TRRAP MBD5 ZNF782 EFCAB6 CCDC171 SPINK9 PLEKHM1P1 INPP5B PDE6A SLC22A25 TRIM13 TULP4 ZNF442 HTR1DP1 RP11-1264N5.1 DMD BRD10 SRD5A1 FGF13 NUTM2D TAS2R13
TEX9 SMG1P5 REDIC1 B4GALNT2 EP300 AC005477.1 FYB2 RREB1 MED13 RP11-188C12.2 FBXL2 PRDM7 HUWE1 LOC100421166 ATXN1 ACSM2B KANSL1 DCAF10 KMT2A SMG1P1 SERBP1P6 ZBTB37 HIPK2 RNF213 BDP1
ATAD2B RNF152 CEP295 RP11-157K17.5 AC091492.2 SRMP2 DNAJB7 GALR1 AP002962.1 RP11-680L20.1 ATF7IP RSPH3 FOXK1 CDR1 PHC3 HLA-L AC006994.1 ANO2 MACF1 RPS4XP5 PSG3 DST NBEAL1 IL12RB1 ALG11
ANKRD20A19P NFAT5 ZEB2 PCDH9 CHRM5 INTU ATP10B WDFY3 PRDX3P4 KYNU SULT1C5P BCAS3 ATXN2 PATE4 ASCC1 BIRC6 USF3 NRDE2 LDHAL6CP RP11-455G16.1 AC003989.3 SPDYE16 CFLAR AL365202.1 GCSAML
RP11-139K1.2 USP6NL SPP2 PPIAP10 RALGAPA2 RP11-216N14.7 CSTPP1 ZNF398 RP11-177N22.2 BTBD18 SNRPGP4 CRYBG3 REL RBM17P2 C6orf163 DDX18P1 PLEKHA5 ZNF480 RELL1 TTN ZNF451 RGPD5 RP11-288K12.1 ZNF493 HOOK3
PRH2 RPS27P16 BEST3 CEACAM8 MDM4 ADAM20 SP100 TUT4 USP34 EFHC1 KIAA2012 DDX43P1 RP11-667K14.8 ESR2 ZNF562 HTN1 ACSBG1 RP11-124D2.7 DLEU1 GVQW1 PCDHGA8 BMP2KL CPN2 KDM5A HSD17B2
